# olfactory learning

Organism: Mus musculus
Source: Gene Ontology annotations
Aspect: biological process
Evidence codes: IDA direct assay; IMP mutant phenotype; ISO sequence orthology

Any process in an organism in which a relatively long-lasting adaptive behavioral change occurs in response to (repeated) exposure to an olfactory cue.

Genes annotated directly (6):
- Drd4 (dopamine receptor D4): involved in, ISO
- Adcy3 (adenylate cyclase 3): involved in, IMP PMID:11055432
- Grin1 (glutamate receptor, ionotropic, NMDA1 (zeta 1)): acts upstream of or within, IMP PMID:10700255; IMP PMID:11248114
- Mup20 (major urinary protein 20): acts upstream of or within, IDA PMID:20525243 | involved in, IDA PMID:23239735
- Gucy2d (guanylate cyclase 2d): involved in, IMP PMID:20637621
- Tpbg (trophoblast glycoprotein): acts upstream of or within, IMP (occurs in olfactory granule cell) PMID:27488640

Identifier: GO:0008355
Parent terms: is a associative learning; is a olfactory behavior
